Organism: Rattus norvegicus
Source: miEAA, miRWalk GO mature

microRNAs (1):
- rno-miR-21-5p

microRNA set: GO0008009 chemokine activity
